GO Biological Process Annotations 2025
Organism: Homo sapiens
Source: Harmonizome
curated annotations of genes with biological processes

negative regulation of flagellated sperm motility: EPPIN, SEMG1
negative regulation of phagocytosis, engulfment: CD300A
  Any process that stops, prevents, or reduces the frequency, rate or extent of the internalization of bacteria, immune complexes and other particulate matter or of an apoptotic cell by phagocytosis. (Gene Ontology, GO_0060101)
bone regeneration: CCN3, FZD9
  The regrowth of bone following its loss or destruction. (Gene Ontology, GO_1990523)
regulation of synaptic vesicle cycle: DNAJC5, PRKCSH, RAB3B
meiotic metaphase I homologous chromosome alignment: CENPC, KNL1, ZWINT
catechol-containing compound biosynthetic process: PAH, PEMT
  The chemical reactions and pathways resulting in the formation of catechol-containing compounds. Catechol is a compound containing a pyrocatechol nucleus or substituent. (Gene Ontology, GO_0009713)
epicardium-derived cardiac fibroblast cell differentiation: TGFBR3
purine nucleoside metabolic process: DGUOK, MACROD1, MACROD2, NUDT1, OARD1
  The chemical reactions and pathways involving one of a family of organic molecules consisting of a purine base covalently bonded to a sugar ribose (a ribonucleoside) or deoxyribose (a deoxyribonucleoside). (Gene Ontology, GO_0042278)
quercetin catabolic process: LCT
cellular response to electrical stimulus: NEUROD2, NSMF, PTEN, REST
  Any process that results in a change in state or activity of a cell (in terms of movement, secretion, enzyme production, gene expression, etc.) as a result of an electrical stimulus. (Gene Ontology, GO_0071257)
kidney mesenchymal cell proliferation: SHH, STAT1
  The multiplication or reproduction of cells, resulting in the expansion of a mesenchymal cell population in the kidney. (Gene Ontology, GO_0072135)
embryonic liver development: TGFB1
positive regulation of protein K63-linked deubiquitination: NOP53, VCP
  Any process that activates or increases the frequency, rate or extent of protein K63-linked deubiquitination. (Gene Ontology, GO_1903006)
nitrate import: AQP6, SLC5A8
tricellular tight junction assembly: ILDR1, LSR
regulation of microglia differentiation: TGFB1
wybutosine biosynthetic process: LCMT2, TYW2, TYW1, TYW1B, TYW3, TYW5
  The chemical reactions and pathways resulting in the formation of wybutosine, 3H-imidazo[1,2-alpha]purine-7-butanoic acid, 4,9-dihydro- alpha-[(methoxycarbonyl)amino]- 4,6-dimethyl-9-oxo- 3-beta-D-ribofuranosyl methyl ester, a modified nucleoside found in some tRNA molecules. (Gene Ontology, GO_0031591)
positive regulation of catecholamine secretion: CARTPT, CHRNB2, GDNF, GRK2, KCNB1, STX1A
  Any process that activates or increases the frequency, rate or extent of the regulated release of a catecholamine. (Gene Ontology, GO_0033605)
negative regulation of fertilization: ASTL, PLAT, ZP2, ZP4
  Any process that decreases the rate, frequency or extent of fertilization. Fertilization is the union of gametes of opposite sexes during the process of sexual reproduction to form a zygote. It involves the fusion of the gametic nuclei (karyogamy) and cytoplasm (plasmogamy). (Gene Ontology, GO_0060467)
nitrite transport: SLC11A1
  The directed movement of nitrite into, out of or within a cell, or between cells, by means of some agent such as a transporter or pore. (Gene Ontology, GO_0015707)
regulation of receptor clustering: CD81, FZD9, GSN, TNFAIP6
response to glycoprotein: EDEM2, EDEM3, TSHR
regulation of smooth muscle tissue development: TNN
regulation of muscle filament sliding: MYBPC3, MYLK2
  Any process that modulates the frequency, rate or extent of muscle filament sliding. (Gene Ontology, GO_0032971)
tRNA threonylcarbamoyladenosine modification: GON7, OSGEP, OSGEPL1, TP53RK, YRDC
positive regulation of digestive system process: MINDY4, PPP3CA, SCT, SLC22A5
  Any process that increases the frequency, rate or extent of a digestive system process, a physical, chemical, or biochemical process carried out by living organisms to break down ingested nutrients into components that may be easily absorbed and directed into metabolism. (Gene Ontology, GO_0060456)
myosin II filament disassembly: EEF2K
T-helper 1 cell lineage commitment: PPP1R9B, TBX21
  The process in which a CD4-positive, alpha-beta T cell becomes committed to becoming a T-helper 1 cell, a CD4-positive, alpha-beta T cell specialized to promote immunological processes often associated with resistance to intracellular bacteria, fungi, and protozoa, and pathological conditions such as arthritis. (Gene Ontology, GO_0002296)
dTTP metabolic process: CMPK2, DCTPP1, DTYMK
  The chemical reactions and pathways involving dTTP, deoxyribosylthymine triphosphate. (Gene Ontology, GO_0046075)
positive regulation of dendritic spine maintenance: APOE, INS, NEDD9
  Any process that activates or increases the frequency, rate or extent of dendritic spine maintenance. (Gene Ontology, GO_1902952)
